# Melanosome

Organism: Homo sapiens
Source: Harmonizome dataset COMPARTMENTS Curated Protein Localization Evidence Scores 2025
Set type: cellular component
Association: protein-cellular component associations by integrating evidence from manual literature curation
Measurement: association by literature curation

A tissue-specific, membrane-bounded cytoplasmic organelle within which melanin pigments are synthesized and stored. Melanosomes are synthesized in melanocyte cells. (Gene Ontology, GO_0042470)

Genes (35):
- MYO5A (myosin VA)
- APOE (apolipoprotein E)
- CTNS (cystinosin, lysosomal cystine transporter)
- ERP29 (endoplasmic reticulum protein 29)
- TPCN2 (two pore segment channel 2)
- PMEL (premelanosome protein)
- BACE2 (beta-secretase 2)
- SGSM2 (small G protein signaling modulator 2)
- SLC45A2 (solute carrier family 45 member 2)
- SLC1A5 (solute carrier family 1 member 5)
- HPS4 (HPS4 biogenesis of lysosomal organelles complex 3 subunit 2)
- MFSD12 (major facilitator superfamily domain containing 12)
- ABCB6 (ATP binding cassette subfamily B member 6 (LAN blood group))
- RAB27B (RAB27B, member RAS oncogene family)
- ITGB3 (integrin subunit beta 3)
- GPR143 (G protein-coupled receptor 143)
- TMEM33 (transmembrane protein 33)
- CTSD (cathepsin D)
- GCHFR (GTP cyclohydrolase I feedback regulator)
- OCA2 (OCA2 melanosomal transmembrane protein)
- RAB27A (RAB27A, member RAS oncogene family)
- MLANA (melan-A)
- RAB32 (RAB32, member RAS oncogene family)
- RAB38 (RAB38, member RAS oncogene family)
- TYR (tyrosinase)
- RAB9A (RAB9A, member RAS oncogene family)
- RAB17 (RAB17, member RAS oncogene family)
- ATP7A (ATPase copper transporting alpha)
- TYRP1 (tyrosinase related protein 1)
- DCT (dopachrome tautomerase)
- SYTL2 (synaptotagmin like 2)
- SYTL1 (synaptotagmin like 1)
- TH (tyrosine hydroxylase)
- MREG (melanoregulin)
- RAB29 (RAB29, member RAS oncogene family)

Link: http://amigo.geneontology.org/amigo/term/GO:0042470
